Organism: Drosophila melanogaster
Source: FlyEnrichr library GO Biological Process GeneRIF Predicted zscore
Set type: genes predicted for the term from their co-expression with genes already linked to it

Genes (51):
- 18w (18 wheeler)
- bowl (brother of odd with entrails limited)
- CBP (sarcoplasmic calcium-binding protein)
- Cbp80 (cap binding protein 80)
- Cep135 (Centrosomal protein 135kDa)
- ci (cubitus interruptus)
- CtBP (C-terminal Binding Protein)
- Dlish (Dachs ligand with SH3s)
- dlp (dally-like)
- drl (derailed)
- ds (dachsous)
- ec (echinus)
- ed (echinoid)
- Egfr (Epidermal growth factor receptor)
- en (engrailed)
- exd (extradenticle)
- Fas3 (Fasciclin 3)
- fj (four-jointed)
- ft (fat)
- fz (frizzled)
- fz2 (frizzled 2)
- Gli (Gliotactin)
- grh (grainy head)
- hh (hedgehog)
- hid (head involution defective)
- ihog (interference hedgehog)
- Inx2 (Innexin 2)
- Inx3 (Innexin 3)
- mth (methuselah)
- N (Notch)
- nkd (naked cuticle)
- noc (no ocelli)
- Nrx-IV (Neurexin IV)
- ogre (optic ganglion reduced)
- pon (partner of numb)
- Psi (P-element somatic inhibitor)
- ptc (patched)
- pzg (putzig)
- robo2 (roundabout 2)
- rump (rumpelstiltskin)
- sdk (sidekick)
- Ser (Serrate)
- shg (shotgun)
- sinu (sinuous)
- tkv (thickveins)
- Tollo (tollo)
- trn (tartan)
- uif (uninflatable)
- wg (wingless)
- wls (wntless)
- Wnt5 (Wnt oncogene analog 5)

Set: fucosylation (GO:0036065)
